BL5763 (IRS2)
Homo sapiens, Harmonizome dataset NURSA Protein Complexes

Set type: protein complex
Association: protein-protein complex associations by identification of protein in complex recovered using IP-MS
Measurement: protein complex by immuno-precipitation followed by mass spectrometry

Genes (355):
NUP107, RBM14, CCT7, TADA1, NOP9, NACA, NOP56, RBM15, NUP160, TOP2A, GTF2I, PIAS1, BCL7C, RFC1, WIZ, RFC4, HSP90AB1, MYO1E, B3GLCT, HELLS, HNRNPH1, PTBP1, DDX56, YWHAZ, SFPQ,
SF3B1, NOLC1, U2AF1, PNO1, PIAS4, NHP2, USP39, SNRPD3, GTF3C4, UBA5, TCOF1, SEPTIN9, PMS1, GNL3L, CCT5, HNRNPL, HNRNPR, COPZ1, IPO9, ACTL6A, BUB3, HLTF, POLR1A, GATAD2B, TPI1,
SP1, KHDRBS1, XRCC6, CNOT11, FUS, ELOB, NEB, KHSRP, SURF1, PRPF40A, COIL, EEF1A2, SNRPF, NR3C1, TRIM28, GFPT2, RPLP0, NUMBL, SMC2, TTN, RFC2, HNRNPA2B1, DHX15, HLA-DRB1, HSPB1,
PBRM1, POLR2E, PRC1, PHF10, TKT, WDR82, NELFA, RCN1, C4B, GTF3C5, POLR1G, CUL4A, SMARCD2, HCFC1, NEK7, MUC16, KPNA2, PNN, POLR2H, ACTG2, KIF23, CPSF1, U2SURP, RACGAP1, CLASP1,
GTF2H1, CNOT1, MAGED2, MAP2K2, NUP153, DSG1, PIK3R2, NUMA1, XPO1, TXN, CSE1L, ZNF595, FIS1, DDX3X, CREB5, TUBB2A, MAD1L1, HNRNPF, WRNIP1, LMNA, HNRNPM, KNSTRN, HNRNPK, CCT2, RUVBL2,
POLDIP3, SMARCA4, TOP2B, DDIT4, ANAPC7, RBBP5, PLEKHG6, PDS5A, HSPD1, YWHAG, MAP2K1, DSP, INO80E, LAS1L, TUBB, CTTN, CCDC82, RPRD2, IRX5, TCP1, NDRG1, OXSR1, PARP1, NXF1, GTPBP1,
SF3B3, HSPA8, HDAC2, PIAS2, KDM1A, KIF22, NOTCH2, TFPT, NOP58, IQGAP1, GAPDH, TBL3, BLM, IPO5, ACTR8, SRRM2, SYNE2, WDR36, MSH6, KIF2C, TPX2, NONO, TUBA1C, NELFB, WAPL,
SMARCC1, PKP3, RALGAPA2, YWHAE, EIF2S1, TOP1, MTA2, TARDBP, ANKRD62, DOCK11, PRDX1, ARF3, DNM3, KIF11, DDX19A, RBM25, CBX8, PRDX6, VIM, CNOT10, ARFGAP2, NACC1, ARF5, RBM10, LYZ,
PCBP1, SFN, CDK9, DDX41, TAF9, SMARCC2, DDX5, EZR, PSMC5, ELOC, COPG1, IWS1, WDR5, NUP133, RAD50, NPM1, KIFC1, NIBAN2, FIP1L1, DDX17, TRIP13, SMC1A, SEPTIN2, CCAR2, HNRNPU,
HSPA6, RPS6KA4, SMARCB1, XRCC5, RXRB, EEF1A1, HNRNPA1, ALYREF, FBL, TTK, PUF60, ECT2, PSPC1, FEN1, TUBB7P, ANLN, EFTUD2, TUBB6, PAXIP1, RFC3, DYNLL2, ELF2, SMARCA5, PFKP, ORC2,
BHLHE40, SNRPA1, NOP10, PABPC4, HSPA2, CDC5L, RFC5, HOXC9, CKAP5, TRAFD1, HSP90AA1, RPS3, TMPO, CLASP2, PLOD3, CEP170, SYNCRIP, SCAF4, RAD51, CHERP, GATAD2A, EIF4A3, DNM2, DDX46, DDX23,
PCBP2, ARHGEF2, PHF8, CNOT2, IRS2, DDX52, DDX3Y, H2BC10, TBC1D20, RBM39, DDB1, LRRN1, LRRC40, CUL2, PICALM, GTSE1, ABCF3, CCT6A, MED1, SMC3, MATR3, AHCTF1, ELAVL1, IPO7, YWHAB,
PRPF31, TUBB4B, CACNA1G, FNBP4, TAF6, DCD, TAF5, DPF2, SNRNP200, EPRS1, EWSR1, YWHAQ, HSPA1B, ACTG1, EPHA4, S100P, MLH1, API5, RAVER1, MRPL40, EPB41L2, HDAC1, PRPF8, UBTF, NUP155,
HSPA1L, UBA52, VPS52, RRP12, EIF4A1, RANGAP1, SNRPN, MYBBP1A, GPI, HSPA5, ELOA, NELFCD, WTAP, POLR1C, TUBA3E, DDX39A, PCBP3, GTF2H3, EIF4A2, NFATC2IP, SMARCE1, RUVBL1, PRPF19, RBPMS, ATP6V1H,
MSH2, TDRD6, PRPF6, SIN3A, KIF4A
